Organism: Mus musculus
Source: miEAA, miRTarBase mature

microRNAs (1):
- mmu-miR-124-3p

microRNA set: Fzd10
